# Hyperparathyroidism

Organism: Homo sapiens
Source: Human Phenotype Ontology gene annotations

Excessive production of parathyroid hormone (PTH) by the parathyroid glands.

Genes with this phenotype in their diseases (17):
- ACTG2 (actin gamma 2, smooth muscle): Familial visceral myopathy (ORPHA:2604, occasional)
- CASR (calcium sensing receptor): familial hypocalciuric hypercalcemia 1 (OMIM:145980)
- CDC73 (cell division cycle 73): hyperparathyroidism 2 with jaw tumors (OMIM:145001); parathyroid gland carcinoma (OMIM:608266)
- CDKN1B (cyclin dependent kinase inhibitor 1B): multiple endocrine neoplasia type 4 (OMIM:610755, 1/1); Multiple endocrine neoplasia type 4 (ORPHA:276152, very frequent)
- CLDN10 (claudin 10): HELIX syndrome (OMIM:617671, 2/2)
- FOXI1 (forkhead box I1): Pendred syndrome (ORPHA:705, occasional)
- GNAS (GNAS complex locus): McCune-Albright syndrome (OMIM:174800)
- KCNJ10 (potassium inwardly rectifying channel subfamily J member 10): Pendred syndrome (ORPHA:705, occasional)
- OCRL (OCRL inositol polyphosphate-5-phosphatase): Oculocerebrorenal syndrome of Lowe (ORPHA:534, frequent)
- PLEKHM1 (pleckstrin homology and RUN domain containing M1): osteopetrosis, autosomal dominant 3 (OMIM:618107, 1/1)
- RET (ret proto-oncogene): multiple endocrine neoplasia type 2A (OMIM:171400, 10/12)
- SLC12A1 (solute carrier family 12 member 1): Bartter disease type 1 (OMIM:601678, occasional)
- SLC26A4 (solute carrier family 26 member 4): Pendred syndrome (ORPHA:705, occasional)
- SLC4A2 (solute carrier family 4 member 2): osteopetrosis, autosomal recessive 9 (OMIM:620366, 1/1)
- TRPV6 (transient receptor potential cation channel subfamily V member 6): hyperparathyroidism, transient neonatal (OMIM:618188, 6/6)
- VDR (vitamin D receptor): Hypocalcemic vitamin D-resistant rickets (ORPHA:93160, very frequent)
- ZFX (zinc finger protein X-linked): intellectual developmental disorder, X-linked, syndromic 37 (OMIM:301118, 2/12)

Genes in whose patients this phenotype was looked for and not seen (1):
- GALNT3 (polypeptide N-acetylgalactosaminyltransferase 3): tumoral calcinosis, hyperphosphatemic, familial, 1 (OMIM:211900, 0/2)

Further genes annotated to more specific terms (12):
- GNA11 (G protein subunit alpha 11)
- CYP27B1 (cytochrome P450 family 27 subfamily B member 1)
- YY1 (YY1 transcription factor)
- AP2S1 (adaptor related protein complex 2 subunit sigma 1)
- KDM1A (lysine demethylase 1A)
- CA2 (carbonic anhydrase 2)
- PHEX (phosphate regulating endopeptidase X-linked)
- ARMC5 (armadillo repeat containing 5)
- GCM2 (GCM transcription factor 2)
- MEN1 (menin 1)
- CYP2R1 (cytochrome P450 family 2 subfamily R member 1)
- CDKN2B (cyclin dependent kinase inhibitor 2B)

Identifier: HP:0000843
Synonyms: Elevated blood parathyroid hormone level
Parent terms: is a Abnormality of the parathyroid physiology
Child terms with annotated genes: Secondary hyperparathyroidism (5); Primary hyperparathyroidism (12)
